Organism: Canis lupus familiaris
Source: Gene Ontology annotations
Aspect: biological process
Evidence codes: IEA electronic annotation

Genes annotated directly (1):
- PHOX2A (paired like homeobox 2A): involved in, IEA

GO term: oculomotor nerve formation
The process that gives rise to the oculomotor nerve. This process pertains to the initial formation of a structure from unspecified parts. This motor nerve innervates all extraocular muscles except the superior oblique and the lateral rectus muscles. The superior division supplies the levator palpebrae superioris and superior rectus muscles. The inferior division supplies the medial rectus, inferior rectus and inferior oblique muscles. This nerve also innervates the striated muscles of the eyelid. Pupillary constriction and lens movement are mediated by this nerve for near vision. In the orbit the inferior division sends branches that enter the ciliary ganglion where they form functional contacts (synapses) with the ganglion cells. The ganglion cells send nerve fibers into the back of the eye where they travel to ultimately innervate the ciliary muscle and the constrictor pupillae muscle.
Identifier: GO:0021623
Parent terms: is a cranial nerve formation; part of oculomotor nerve morphogenesis
